chronic leukemia
Homo sapiens, Harmonizome dataset GWASdb SNP-Phenotype Associations

A leukemia that develops slowly. (Human Disease Ontology, DOID_1036)

Link: http://jjwanglab.org/gwasdb/gwasdb2/gwasdb2/go_trait/HP:0005558
Set type: phenotype
Association: gene-phenotype associations by manual GWAS curation
Measurement: genetic association by data aggregation from genome-wide association and other genetic association studies

Genes (19):
SP140 IRF4 ACOXL IRF8 BAK1 FAS BCL2 LEF1 FARP2 CASP8 PRKD2 C11orf21 QPCT PPIL3 HLA-DQA1 TERT HDLBP CCDC170 CPEB1
